positive regulation of cardiac endothelial to mesenchymal transition
Sus scrofa, Gene Ontology annotations

Any process that activates or increases the frequency, rate or extent of cardiac endothelial to mesenchymal trnasition.

Identifier: GO:0062000
Parent terms: is a positive regulation of cell differentiation; is a positive regulation of multicellular organismal process; is a regulation of cardiac endothelial to mesenchymal transition
Regulates: positively regulates cardiac endothelial to mesenchymal transition
Aspect: biological process
Evidence codes: IEA electronic annotation

Genes annotated directly (1):
- GATA5 (GATA binding protein 5): involved in, IEA
